tRNA splicing, via endonucleolytic cleavage and ligation
Saccharomyces cerevisiae S288C, Gene Ontology annotations

Splicing of tRNA substrates via recognition of the folded RNA structure that brings the 5' and 3' splice sites into proximity and cleavage of the RNA at both the 3' and 5' splice sites by an endonucleolytic mechanism, followed by ligation of the exons.

Identifier: GO:0006388
Parent terms: is a RNA splicing, via endonucleolytic cleavage and ligation; is a tRNA processing
Child terms with annotated genes: tRNA-type intron splice site recognition and cleavage (4)
Aspect: biological process
Evidence codes: IBA biological aspect of ancestor; IDA direct assay; IEA electronic annotation; IMP mutant phenotype; TAS traceable author statement

Genes annotated directly (9):
- CLP1 (cleavage polyadenylation factor subunit CLP1): involved in, IBA
- PDL32 (putative ADP-ribose 1''-phosphate phosphatase): involved in, TAS PMID:15722447
- POA1 (ADP-ribose 1''-phosphate phosphatase): involved in, TAS PMID:15684411
- PTC1 (type 2C protein phosphatase PTC1): involved in, IMP PMID:8196609
- SEN15 (Sen15p): involved in, IEA
- SEN2 (tRNA splicing endonuclease subunit SEN2): involved in, IEA
- SEN34 (tRNA splicing endonuclease subunit SEN34): involved in, IEA
- TPT1 (tRNA 2'-phosphotransferase): involved in, IDA PMID:9148937; IBA; IEA
- TRL1 (tRNA ligase): involved in, IMP PMID:1537841; IDA PMID:2207062; IEA; IBA

Further genes annotated to more specific terms (1):
- SEN54 (tRNA splicing endonuclease subunit SEN54)
